# Hereditary pheochromocytoma-paraganglioma ORPHA:29072

Organism: Homo sapiens
Source: Enrichr library Orphanet Augmented 2021
Set type: genes associated with a disease
Resource: http://www.orphadata.org/

Genes (113):
- SUCLG1 (succinate-CoA ligase GDP/ADP-forming subunit alpha)
- NDUFAB1 (NADH:ubiquinone oxidoreductase subunit AB1)
- CS (citrate synthase)
- NDUFB10 (NADH:ubiquinone oxidoreductase subunit B10)
- MRPS2 (mitochondrial ribosomal protein S2)
- MRPS35 (mitochondrial ribosomal protein S35)
- NAXE (NAD(P)HX epimerase)
- NDUFB9 (NADH:ubiquinone oxidoreductase subunit B9)
- DLD (dihydrolipoamide dehydrogenase)
- PSMB4 (proteasome 20S subunit beta 4)
- MRPS18B (mitochondrial ribosomal protein S18B)
- NDUFA8 (NADH:ubiquinone oxidoreductase subunit A8)
- FH (fumarate hydratase)
- HAX1 (HCLS1 associated protein X-1)
- ERAL1 (Era like 12S mitochondrial rRNA chaperone 1)
- TACO1 (translational activator of cytochrome c oxidase I)
- COX6B1 (cytochrome c oxidase subunit 6B1)
- ATP5PO (ATP synthase peripheral stalk subunit OSCP)
- EIF3K (eukaryotic translation initiation factor 3 subunit K)
- VDAC2 (voltage dependent anion channel 2)
- NDUFB11 (NADH:ubiquinone oxidoreductase subunit B11)
- TUFM (Tu translation elongation factor, mitochondrial)
- CIAPIN1 (cytokine induced apoptosis inhibitor 1)
- MFN2 (mitofusin 2)
- HADH (hydroxyacyl-CoA dehydrogenase)
- ACO2 (aconitase 2)
- PSMB5 (proteasome 20S subunit beta 5)
- NDUFS3 (NADH:ubiquinone oxidoreductase core subunit S3)
- NF1 (neurofibromin 1)
- SDHB (succinate dehydrogenase complex iron sulfur subunit B)
- IMMT (inner membrane mitochondrial protein)
- APEH (acylaminoacyl-peptide hydrolase)
- COX5A (cytochrome c oxidase subunit 5A)
- TMX2 (thioredoxin related transmembrane protein 2)
- UQCRQ (ubiquinol-cytochrome c reductase complex III subunit VII)
- STOML2 (stomatin like 2)
- UQCRC1 (ubiquinol-cytochrome c reductase core protein 1)
- MDH2 (malate dehydrogenase 2)
- VHL (von Hippel-Lindau tumor suppressor)
- MRPS7 (mitochondrial ribosomal protein S7)
- ATP5MC2 (ATP synthase membrane subunit c locus 2)
- PSMB3 (proteasome 20S subunit beta 3)
- MRPL2 (mitochondrial ribosomal protein L2)
- SLC25A11 (solute carrier family 25 member 11)
- COQ9 (coenzyme Q9)
- VDAC3 (voltage dependent anion channel 3)
- SDHD (succinate dehydrogenase complex subunit D)
- MRPL15 (mitochondrial ribosomal protein L15)
- UQCRFS1 (ubiquinol-cytochrome c reductase, Rieske iron-sulfur polypeptide 1)
- MDH1 (malate dehydrogenase 1)
- NDUFS2 (NADH:ubiquinone oxidoreductase core subunit S2)
- COPZ1 (coat protein complex I subunit zeta 1)
- SDHAF2 (succinate dehydrogenase complex assembly factor 2)
- ATP5MC3 (ATP synthase membrane subunit c locus 3)
- MRPS18A (mitochondrial ribosomal protein S18A)
- MRPL49 (mitochondrial ribosomal protein L49)
- COX5B (cytochrome c oxidase subunit 5B)
- PRDX3 (peroxiredoxin 3)
- PSMD4 (proteasome 26S subunit ubiquitin receptor, non-ATPase 4)
- ATP5MF (ATP synthase membrane subunit f)
- ATP5PF (ATP synthase peripheral stalk subunit F6)
- DCTPP1 (dCTP pyrophosphatase 1)
- SDHA (succinate dehydrogenase complex flavoprotein subunit A)
- PREB (prolactin regulatory element binding)
- PSMD8 (proteasome 26S subunit, non-ATPase 8)
- MRPL16 (mitochondrial ribosomal protein L16)
- PEX19 (peroxisomal biogenesis factor 19)
- CYC1 (cytochrome c1)
- GOT2 (glutamic-oxaloacetic transaminase 2)
- GET3 (guided entry of tail-anchored proteins factor 3, ATPase)
- GHITM (growth hormone inducible transmembrane protein)
- HADHB (hydroxyacyl-CoA dehydrogenase trifunctional multienzyme complex subunit beta)
- PRADC1 (protease associated domain containing 1)
- EIF5A (eukaryotic translation initiation factor 5A)
- ATP5F1B (ATP synthase F1 subunit beta)
- KIF1B (kinesin family member 1B)
- COX4I1 (cytochrome c oxidase subunit 4I1)
- COX8A (cytochrome c oxidase subunit 8A)
- PSMC3 (proteasome 26S subunit, ATPase 3)
- DLST (dihydrolipoamide S-succinyltransferase)
- RPP25L (ribonuclease P/MRP subunit p25 like)
- IDH3B (isocitrate dehydrogenase (NAD(+)) 3 non-catalytic subunit beta)
- KARS1 (lysyl-tRNA synthetase 1)
- HSD17B10 (hydroxysteroid 17-beta dehydrogenase 10)
- POLR2C (RNA polymerase II subunit C)
- BANF1 (barrier to autointegration nuclear assembly factor 1)
- UQCRC2 (ubiquinol-cytochrome c reductase core protein 2)
- MTCH2 (mitochondrial carrier 2)
- EIF3I (eukaryotic translation initiation factor 3 subunit I)
- ATP5F1C (ATP synthase F1 subunit gamma)
- AAMP (angio associated migratory cell protein)
- PDHA1 (pyruvate dehydrogenase E1 subunit alpha 1)
- LTAP1 (lipid transport auxiliary protein 1)
- POLDIP2 (DNA polymerase delta interacting protein 2)
- ECHS1 (enoyl-CoA hydratase, short chain 1)
- RET (ret proto-oncogene)
- PSMB6 (proteasome 20S subunit beta 6)
- SLC25A5 (solute carrier family 25 member 5)
- HADHA (hydroxyacyl-CoA dehydrogenase trifunctional multienzyme complex subunit alpha)
- MRPL37 (mitochondrial ribosomal protein L37)
- NDUFB4 (NADH:ubiquinone oxidoreductase subunit B4)
- MAX (MYC associated transcriptional regulator X)
- MRPL24 (mitochondrial ribosomal protein L24)
- TXN2 (thioredoxin 2)
- NDUFV1 (NADH:ubiquinone oxidoreductase core subunit V1)
- SDHC (succinate dehydrogenase complex subunit C)
- PSMB7 (proteasome 20S subunit beta 7)
- TMEM127 (transmembrane protein 127)
- UQCR10 (ubiquinol-cytochrome c reductase, complex III subunit X)
- ALDOA (aldolase, fructose-bisphosphate A)
- MRPS16 (mitochondrial ribosomal protein S16)
- NDUFB3 (NADH:ubiquinone oxidoreductase subunit B3)
- MRPL12 (mitochondrial ribosomal protein L12)
